# PMC4259415-oncotarget-05-10198-s002.xlsx-Sheet1-EGFR Pathway EGFR

Organism: Homo sapiens
Source: Enrichr library Rummagene kinases
Set type: gene sets mined from supplementary tables of open-access papers
Resource: https://rummagene.com/

Genes (92):
ABI1 AKT1 AKT2 AKT3 ARAF BRAF CAV1 CAV2 CBL CDH1 CHUK CSK CTNNB1 DOK2 EGF EGFR ELK1 EPS8 ERBB2 FOS GAB1 GRB2 HRAS IKBKB IKBKE
IKBKG JAK1 JAK2 JUN KRAS MAP2K1 MAP2K2 MAP2K4 MAP2K7 MAP3K1 MAP3K10 MAPK1 MAPK10 MAPK3 MAPK8 MAPK9 MRAS MUC1 NCK1 NCK2 NFKB1 NRAS PAK1 PDPK1 PDPK2P
PIK3R1 PIK3R2 PIK3R3 PIK3R4 PIK3R5 PLCG1 PRKCA PRKCB PRKCD PRKCE PRKCG PRKCH PRKCI PRKCQ PRKCZ PRKD1 PRKD3 PTK2 PXN RAB5A RAC1 RAF1 RASA1 RHOA RHOB
RHOC RHOD RHOG RHOH RND2 RND3 RRAS RRAS2 SOS1 SOS2 SRC STAT1 STAT3 USP6NL VAV1 VAV2 VAV3

Study: PMC4259415
